GO term: acetyl-CoA biosynthetic process
Species: Xenopus tropicalis
Database: Gene Ontology annotations
Description: The chemical reactions and pathways resulting in the formation of acetyl-CoA, a derivative of coenzyme A in which the sulfhydryl group is acetylated.
Identifier: GO:0006085
Synonyms: acetyl-CoA anabolism; acetyl-CoA biosynthesis; acetyl-CoA formation; acetyl-CoA synthesis
Parent terms: is a acetyl-CoA metabolic process; is a acyl-CoA biosynthetic process
Child terms with annotated genes: pyruvate decarboxylation to acetyl-CoA (4)
Aspect: biological process
Evidence codes: IBA biological aspect of ancestor; IEA electronic annotation

Genes annotated directly (5):
- acss2 (acyl-CoA synthetase short chain family member 2, gene 1): involved in, IBA
- acly (ATP citrate lyase): acts upstream of or within, IEA | involved in, IBA
- acss1 (acyl-CoA synthetase short chain family member 1): acts upstream of or within, IEA | involved in, IBA
- mlycd (malonyl-CoA decarboxylase): involved in, IBA
- acss2.2 (acyl-CoA synthetase short-chain family member 2, gene 2): acts upstream of or within, IEA | involved in, IBA

Further genes annotated to more specific terms (4):
pdhb, pdha1, dlat, pdhx
